# positive regulation of inflammatory response to antigenic stimulus (GO:0002863)

Organism: Homo sapiens
Source: miEAA, GO Annotations indirect mature

microRNAs (42):
hsa-miR-4672, hsa-miR-4722-3p, hsa-miR-4768-5p, hsa-miR-4666b, hsa-miR-192-3p, hsa-miR-1265, hsa-miR-6747-3p, hsa-miR-8070, hsa-miR-3937, hsa-miR-6845-3p, hsa-miR-6768-5p, hsa-miR-6864-5p, hsa-miR-3152-3p, hsa-miR-582-5p, hsa-miR-101-3p, hsa-miR-6873-3p, hsa-miR-4789-5p, hsa-miR-5702, hsa-miR-4493, hsa-miR-4279, hsa-miR-1260b, hsa-miR-6833-3p, hsa-miR-5011-5p, hsa-miR-484, hsa-miR-6504-3p,
hsa-miR-8080, hsa-miR-605-3p, hsa-miR-323b-3p, hsa-miR-6126, hsa-miR-190a-3p, hsa-miR-1277-5p, hsa-miR-155-5p, hsa-miR-1226-3p, hsa-miR-1976, hsa-let-7b-5p, hsa-miR-4436b-5p, hsa-miR-5011-3p, hsa-miR-122-3p, hsa-miR-423-5p, hsa-miR-769-3p, hsa-miR-552-3p, hsa-miR-6727-3p
